Organism: Homo sapiens
Source: miEAA, miRBase Cluster precursor

microRNAs (2):
- hsa-mir-33b
- hsa-mir-6777

microRNA set: chr17 17813480 17813931
